Organism: Homo sapiens
Source: miEAA, GO Annotations indirect mature

microRNAs (11):
- hsa-miR-3660
- hsa-miR-1827
- hsa-miR-4293
- hsa-miR-940
- hsa-miR-3612
- hsa-miR-6893-5p
- hsa-miR-6808-5p
- hsa-miR-4526
- hsa-miR-650
- hsa-miR-4645-3p
- hsa-miR-6849-3p

microRNA set: (N-acetylneuraminyl)-galactosylglucosylceramide N-acetylgalactosaminyltransferase activity (GO:0003947)
